# cytokines

Organism: Homo sapiens
Source: Harmonizome dataset GeneRIF Biological Term Annotations
Set type: biological term
Association: gene-biological term associations from literature-supported statements describing functions of genes
Measurement: association by literature curation

Genes (581):
ABCA1, ABCB11, ABCC11, ABCC2, ABCC6, ABCG2, ABL1, ADAM10, ADAM33, ADAMTS13, ADAMTS4, ADAMTS5, ADAMTS9, ADIPOQ, ADIPOR1, ADIPOR2, ADM, ADORA3, ADRB1, ADRB2, ADRB3, AGER, AHSG, AICDA, AIF1,
AIMP1, AKT1, AKT2, ALOX12, ALPP, ANG, ANGPT2, ANO1, ANOS1, ANXA1, ANXA2, APOB, APOBEC3G, APP, ATF1, ATF3, ATG16L1, B2M, BCL2L11, BCL3, BCL6, BCR, BDKRB2, BDNF, BIRC3,
BMP2, BMP4, BMP6, BMPR1A, BMPR1B, BMPR2, BRAF, BRD3, BSG, BTK, C3, C5AR1, C5AR2, CA3, CA4, CAMP, CARD8, CASP1, CASP4, CASP6, CASP8, CASR, CAV1, CCL11, CCL17,
CCL18, CCL2, CCL20, CCL22, CCL24, CCL26, CCL3, CCL4, CCL5, CCN2, CCN6, CCR1, CCR4, CCR6, CD14, CD163, CD180, CD1D, CD209, CD226, CD274, CD28, CD34, CD36, CD4,
CD40, CD40LG, CD44, CD47, CD48, CD58, CD69, CD80, CD8A, CDKN1A, CDKN1C, CEBPB, CFB, CFH, CFTR, CHI3L1, CIITA, CLCA1, CLEC2A, CLEC5A, CLEC7A, CMKLR1, CNR2, CNTF, COL2A1,
CREB1, CRP, CSF2, CSF3, CSH1, CTBP2, CTSK, CTSL, CX3CR1, CXCL1, CXCL10, CXCL12, CXCL16, CXCL2, CXCL8, CXCR2, CXCR3, CXCR4, CXCR6, CYP19A1, CYP1A2, CYP2C9, CYP2E1, CYSLTR1, CYSLTR2,
DAB2IP, DEFB103B, DEFB4A, DICER1, DPP4, DSG1, DUOX1, DUOX2, ECE1, EDN1, EGF, EGFR, EGR1, EIF2AK2, EIF3E, ELANE, ENG, ENTPD1, EPAS1, ESR1, ESR2, F10, F2R, F2RL1, F3,
F8, FAS, FASLG, FBRS, FCER2, FCGR2B, FCGR3A, FERMT1, FGF1, FGF2, FGF21, FGF23, FLT1, FNDC1, FOS, FOSB, FOXP3, FPR1, FURIN, GATA3, GBP1, GCH1, GDF15, GDNF, GHRL,
GIMAP1, GIMAP4, GNA12, GNRH1, GOLM1, GPBAR1, GPHB5, GPR65, GPX4, GRK2, GRK5, GRP, HAND2, HAS1, HAS2, HAS3, HAVCR2, HCST, HDAC1, HGF, HIF1A, HLA-A, HLA-B, HLA-C, HLA-DQB1,
HLA-DRA, HLA-DRB1, HLA-G, HLF, HLX, HMGB1, HMOX1, HNF1A, HNF4A, HNRNPD, HPSE, HRAS, HS6ST1, HS6ST2, HSD11B1, HSD11B2, HSD17B1, HSF1, HSP90AA1, HSPA5, HSPA8, HSPD1, ICAM1, ICOS, ID2,
IFIH1, IFN1@, IFNA1, IFNA2, IFNB1, IFNG, IFNL1, IFNL2, IFNL3, IFNLR1, IGF1, IKBKB, IKZF2, IL10, IL11, IL12A, IL12B, IL12RB1, IL13, IL13RA2, IL15, IL16, IL17A, IL17B, IL17D,
IL17F, IL17RD, IL18, IL19, IL1A, IL1B, IL1RN, IL2, IL20, IL21, IL21R, IL22, IL23A, IL24, IL25, IL27, IL2RA, IL2RG, IL3, IL31, IL32, IL33, IL33R, IL37, IL4,
IL4R, IL5, IL6, IL6R, IL6ST, IL7, IL7R, IL9, IL9R, INHBA, INS, IRF1, IRF3, IRF4, IRF5, IRF7, IRGM, ITGA4, ITGA5, ITGA9, ITGAV, ITGAX, ITGB1, ITGB2, ITK,
JAK2, JUN, JUP, KDR, KIR2DL4, KIR3DL1, KITLG, KLK3, KLK4, KLK7, KLRB1, KLRC1, KLRK1, KRT5, LACRT, LAMC2, LCN2, LCP2, LEP, LEPQTL1, LEPR, LGALS1, LGALS3, LIF, LIFR,
LIPG, LTA, LTB4R, LTB4R2, LTF, LURAP1, LY96, LYN, MAP3K5, MAPK1, MAPK14, MAPK3, MAPK8, MAPKAPK2, MATN3, MBL2, MCL1, MGP, MIF, MIR101-1, MIR138-1, MIR138-2, MIR146A, MIR146B, MIR149,
MIR150, MIR155, MIR17, MIR203A, MIR20A, MIR223, MIR320A, MIR939, MME, MMP1, MMP2, MMP3, MMP9, MRC1, MST1, MUC1, MUC2, MUC7, MVK, MYD88, NAMPT, NCAM1, NCR3, NEDD9, NELFCD,
NFATC1, NFE2L2, NFKB1, NFKBIA, NKX3-1, NLRP3, NLRP7, NOD1, NOD2, NOS2, NOS3, NOTCH1, NOX4, NR1H3, NR1H4, NR2F2, NR3C1, NRP1, NRP2, NTF3, OPRM1, OSM, OXTR, P2RX7, PAK1,
PAPPA, PCDH12, PCGF2, PDGFA, PDGFB, PDLIM2, PGF, PIAS4, PIGF, PIK3CA, PIM2, PLA2G2A, PLA2G4A, PLA2G7, PLAU, PLOD2, PON1, PPARA, PPARG, PPIA, PPM1D, PRDM1, PREB, PRF1, PRKACA,
PRKD1, PRKRA, PROC, PROCR, PROK2, PROZ, PRTN3, PSMD4, PTGES, PTGS2, PTHLH, PTK2B, PTPN11, PTPRC, PTX3, RELA, RETN, RHOA, RIGI, RIPK1, RIPK2, RNASE3, ROCK1, RPS3, RPS6KA1,
RPS6KA5, S100A10, S100A7, S100A7A, S100A8, S100A9, SAA1, SCAMP5, SCGB1A1, SCNN1B, SCNN1G, SELE, SEPTIN9, SERPINE1, SFTPB, SIRPA, SIRT1, SLC23A2, SLC25A1, SMN1, SMURF1, SOCS1, SOCS3, SOD2, SOST,
SPP1, SQSTM1, SREBF2, STAB1, STAT1, STAT3, STAT5A, STAT5B, STAT6, STIM1, STS, STUB1, SULT1E1, SYK, TAC1, TBX21, TCF3, TET1, TFF3, TGFB1, TGFB2, TGFB3, TGFBR2, THBS1, THPO,
TIMP1, TLR1, TLR2, TLR3, TLR4, TLR5, TLR7, TLR8, TLR9, TNF, TNFAIP3, TNFRSF10A, TNFRSF10B, TNFRSF11B, TNFRSF12A, TNFRSF1A, TNFRSF1B, TNFRSF25, TNFRSF4, TNFRSF6B, TNFRSF8, TNFSF10, TNFSF11, TNFSF12, TNFSF13,
TNFSF13B, TNFSF14, TNFSF18, TNFSF4, TNIP1, TNIP3, TP53, TPO, TRAF6, TRIM32, TRPC3, TRPV1, TSC22D3, TSLP, TXK, TYK2, USP17L2, VASH1, VCAM1, VDR, VEGFA, VEGFC, VNN1, VNN3P, VTCN1,
VWF, WNT5A, WT1, XIAP, ZC3H12A, ZFP36
